Angioedema
Homo sapiens, Enrichr library MAGMA Drugs and Diseases

Set type: genes mapped to variants associated with a trait
Resource: https://github.com/nybell/drugsets/tree/main/DATA/GENESETS

Genes (16):
- STS (steroid sulfatase)
- ESR1 (estrogen receptor 1)
- PGR (progesterone receptor)
- PLG (plasminogen)
- CXCL8 (C-X-C motif chemokine ligand 8)
- CYP1A2 (cytochrome P450 family 1 subfamily A member 2)
- CYP2C9 (cytochrome P450 family 2 subfamily C member 9)
- AR (androgen receptor)
- GNRHR (gonadotropin releasing hormone receptor)
- MBL2 (mannose binding lectin 2)
- CYP3A4 (cytochrome P450 family 3 subfamily A member 4)
- CYP2D6 (cytochrome P450 family 2 subfamily D member 6 (gene/pseudogene))
- CYP2J2 (cytochrome P450 family 2 subfamily J member 2)
- CGB5 (chorionic gonadotropin subunit beta 5)
- CP (ceruloplasmin)
- CCL2 (C-C motif chemokine ligand 2)
